early-onset progressive encephalopathy with brain atrophy and spasticity
Xenopus tropicalis, Alliance of Genome Resources disease annotations

An autosomal recessive intellectual developmental disorder characterized by microcephaly, global developmental delay, hearing loss, truncal hypotonia, appendicular spasticity, and dystonia and/or myoclonus that has material basis in homozygous or compound heterozygous mutation in the TRAPPC12 gene on chromosome 2p25.

Identifier: DOID:0070745
Synonyms: EARLY-ONSET PROGRESSIVE ENCEPHALOPATHY-HEARING LOSS-PONS HYPOPLASIA-BRAIN ATROPHY SYNDROME; PEBAS; PROGRESSIVE CHILDHOOD ENCEPHALOPATHY; TRAPPC12-related condition
Parent terms: is a autosomal recessive intellectual developmental disorder
Evidence codes: IEA electronic annotation

Associated genes (1):
- trappc12 (trafficking protein particle complex subunit 12): implicated via orthology, IEA based on TRAPPC12 (Hsa)
